protein antigen binding
Canis lupus familiaris, Gene Ontology annotations

Binding to a protein antigen.

Identifier: GO:1990405
Parent terms: is a antigen binding; is a protein binding
Aspect: molecular function
Evidence codes: IEA electronic annotation

Genes annotated directly (2):
- KLRD1 (killer cell lectin like receptor D1): enables, IEA
- LCK (LCK proto-oncogene, Src family tyrosine kinase): enables, IEA
